immunodeficiency 132B
Xenopus tropicalis, Alliance of Genome Resources disease annotations

A primary immunodeficiency disease that is characterized by recurrent upper and lower respiratory infections caused by various pathogens beginning in childhood, B-cell lymphoid hyperplasia, and dysregulation of T-cell subsets and function and that has material basis in heterozygous loss-of-function mutation in the TRAF3 gene on chromosome 14q32.

Identifier: DOID:0061097
Synonyms: IMD132B
Parent terms: is a autosomal dominant disease; is a primary immunodeficiency disease
Evidence codes: IEA electronic annotation

Associated genes (1):
- traf3 (TNF receptor associated factor 3): implicated via orthology, IEA based on TRAF3 (Hsa)
